# Dejerine-Sottas syndrome ORPHA:64748

Organism: Homo sapiens
Source: Enrichr library Orphanet Augmented 2021
Set type: genes associated with a disease
Resource: http://www.orphadata.org/

Genes (104):
- ACVRL1 (activin A receptor like type 1)
- ADGRA2 (adhesion G protein-coupled receptor A2)
- ARHGAP31 (Rho GTPase activating protein 31)
- ARHGEF2 (Rho/Rac guanine nucleotide exchange factor 2)
- C11orf96 (chromosome 11 open reading frame 96)
- CCL2 (C-C motif chemokine ligand 2)
- CD81 (CD81 molecule)
- CIC (capicua transcriptional repressor)
- CLCN7 (Cl-/H+ antiporter 7)
- CLEC3B (C-type lectin domain family 3 member B)
- CLPTM1 (CLPTM1 regulator of GABA type A receptor forward trafficking)
- COL5A3 (collagen type V alpha 3 chain)
- COL6A2 (collagen type VI alpha 2 chain)
- COL8A2 (collagen type VIII alpha 2 chain)
- CSF1 (colony stimulating factor 1)
- CSPG4 (chondroitin sulfate proteoglycan 4)
- CTSB (cathepsin B)
- CTSK (cathepsin K)
- CTSZ (cathepsin Z)
- CYBRD1 (cytochrome b reductase 1)
- CYP27A1 (cytochrome P450 family 27 subfamily A member 1)
- ECM1 (extracellular matrix protein 1)
- EFEMP2 (EGF-like fibulin extracellular matrix protein 2)
- EGR2 (early growth response 2)
- EMILIN1 (elastin microfibril interfacer 1)
- EML3 (EMAP like 3)
- ENG (endoglin)
- ERF (ETS2 repressor factor)
- FAM20C (FAM20C golgi associated secretory pathway kinase)
- FMNL3 (formin like 3)
- GRINA (glutamate ionotropic receptor NMDA type subunit associated protein 1)
- GRN (granulin precursor)
- HTRA3 (HtrA serine peptidase 3)
- ITGA7 (integrin subunit alpha 7)
- LAMP1 (lysosome associated membrane protein 1)
- LGALS1 (galectin 1)
- LRP1 (LDL receptor related protein 1)
- MAP3K6 (mitogen-activated protein kinase kinase kinase 6)
- MAP7D1 (MAP7 domain containing 1)
- MAPKAPK2 (MAPK activated protein kinase 2)
- MMP14 (matrix metallopeptidase 14)
- MMP19 (matrix metallopeptidase 19)
- MMP2 (matrix metallopeptidase 2)
- MPZ (myelin protein zero)
- MRC2 (mannose receptor C-type 2)
- MXRA8 (matrix remodeling associated 8)
- MYO9B (myosin IXB)
- NAB2 (NGFI-A binding protein 2)
- NCKAP5L (NCK associated protein 5 like)
- NUCB1 (nucleobindin 1)
- OLFML2B (olfactomedin like 2B)
- PCOLCE (procollagen C-endopeptidase enhancer)
- PDE4A (phosphodiesterase 4A)
- PDGFRB (platelet derived growth factor receptor beta)
- PEA15 (proliferation and apoptosis adaptor protein 15)
- PIP5K1C (phosphatidylinositol-4-phosphate 5-kinase type 1 gamma)
- PLBD2 (phospholipase B domain containing 2)
- PLD2 (phospholipase D2)
- PLD3 (phospholipase D family member 3)
- PLEKHM2 (pleckstrin homology and RUN domain containing M2)
- PLEKHO2 (pleckstrin homology domain containing O2)
- PLXND1 (plexin D1)
- PMP22 (peripheral myelin protein 22)
- PNPLA6 (patatin like domain 6, lysophospholipase)
- PPARD (peroxisome proliferator activated receptor delta)
- PPP1R12C (protein phosphatase 1 regulatory subunit 12C)
- PPP1R18 (protein phosphatase 1 regulatory subunit 18)
- PRKACA (protein kinase cAMP-activated catalytic subunit alpha)
- PRX (periaxin)
- RAB3IL1 (RAB3A interacting protein like 1)
- RAB7B (RAB7B, member RAS oncogene family)
- RAPGEF1 (Rap guanine nucleotide exchange factor 1)
- RCN3 (reticulocalbin 3)
- RING1 (ring finger protein 1)
- RIPOR1 (RHO family interacting cell polarization regulator 1)
- RUSC2 (RUN and SH3 domain containing 2)
- SELENON (selenoprotein N)
- SIRPA (signal regulatory protein alpha)
- SLC12A4 (solute carrier family 12 member 4)
- SLC39A13 (solute carrier family 39 member 13)
- SOCS3 (suppressor of cytokine signaling 3)
- SORBS3 (sorbin and SH3 domain containing 3)
- SRF (serum response factor)
- SSC5D (scavenger receptor cysteine rich family member with 5 domains)
- STX4 (syntaxin 4)
- TAGLN (transgelin)
- TAMALIN (trafficking regulator and scaffold protein tamalin)
- TCN2 (transcobalamin 2)
- TESK1 (testis associated actin remodelling kinase 1)
- TFE3 (transcription factor binding to IGHM enhancer 3)
- TIMP1 (TIMP metallopeptidase inhibitor 1)
- TIMP2 (TIMP metallopeptidase inhibitor 2)
- TNFSF12 (TNF superfamily member 12)
- TSPAN4 (tetraspanin 4)
- UBTD1 (ubiquitin domain containing 1)
- VAT1 (vesicle amine transport 1)
- VEGFB (vascular endothelial growth factor B)
- VIM (vimentin)
- ZBTB47 (zinc finger and BTB domain containing 47)
- ZCCHC24 (zinc finger CCHC-type containing 24)
- ZDHHC8 (zDHHC palmitoyltransferase 8)
- ZNF469 (zinc finger protein 469)
- ZNF865 (zinc finger protein 865)
- ZYX (zyxin)
